Positive Regulation of DNA-templated Transcription (GO:0045893)
Homo sapiens, Enrichr library GO Biological Process 2026

Set type: genes annotated to a Gene Ontology biological process
Resource: http://www.geneontology.org/

Genes (1304):
ABHD14B ABL1 ABRA ACTB ACTL6A ACTN4 ACTR2 ACTR3 ACTR5 ACTR6 ACTR8 ACVR1 ACVR2A ACVRL1 ADCYAP1 ADIRF AFAP1L2 AGO1 AGO2 AGRN AGT AHI1 AHR AIRE AKAP8L
AKIRIN1 AKIRIN2 AKNA AKT1 ALX1 ANKRD23 ANKRD49 APBB1 APBB2 APEX1 APLN APOE APP AR ARF4 ARHGEF11 ARHGEF2 ARID1A ARID1B ARNT ARNT2 ARRB1 ARX ASCL1 ASCL2
ASCL3 ASPH ASXL1 ASXL2 ASXL3 ATAD2 ATF1 ATF2 ATF3 ATF4 ATF5 ATF6 ATF6B ATF7 ATF7IP ATM ATMIN ATOH1 ATOH7 ATOH8 ATRX ATXN7 ATXN7L3 AUTS2 BAMBI
BARX2 BAZ1B BCAS3 BCL10 BCL11A BCL11B BCL2L12 BCL3 BCL9 BCL9L BCLAF1 BCLAF3 BDP1 BEX1 BHLHA15 BHLHE22 BHLHE23 BICRA BICRAL BLM BLOC1S2 BMAL1 BMAL2 BMP10 BMP2
BMP4 BMP5 BMP6 BMP7 BMPR1A BMPR1B BMPR2 BNC1 BPTF BRCA1 BRCA2 BRD3 BRD4 BRD8 BRF2 BRPF1 BTRC CALCOCO1 CAMK1 CAMK4 CAMKK2 CAMTA2 CAND2 CAPN3 CAPRIN2
CARM1 CASZ1 CCDC62 CCN1 CCNC CCNK CCNT1 CCNT2 CD200 CD38 CD40 CD80 CD81 CD86 CDC5L CDC73 CDH1 CDH13 CDK12 CDK13 CDK5RAP2 CDK7 CDK8 CDK9 CDKN2A
CDX1 CDX2 CDX4 CEBPA CEBPB CEBPE CEBPG CEBPZ CEP290 CETN2 CETN3 CGA CHCHD2 CHD3 CHD4 CHD6 CHD8 CHEK2 CHP2 CHUK CIITA CITED1 CITED2 CKAP2 CLOCK
CNBP COL1A1 COPS5 COQ7 CRAMP1 CREB1 CREB3 CREB3L1 CREB3L2 CREB3L3 CREB3L4 CREB5 CREBBP CREBL2 CREBRF CREBZF CRLF3 CRTC1 CRTC2 CRTC3 CRX CSF3 CSNK2A1 CSNK2A2 CSNK2B
CSRNP1 CSRNP2 CSRNP3 CSRP3 CTBP2 CTCF CTCFL CTNNB1 CTR9 CX3CL1 CXCL10 CXCR3 CXXC1 CYTL1 DAB2 DAB2IP DBP DCAF6 DCN DDIT3 DDRGK1 DDX17 DDX21 DDX3X DEAF1
DEK DHX33 DHX36 DHX9 DLL1 DLX1 DLX2 DLX3 DLX5 DMAP1 DMRT1 DNAJC2 DNM2 DOT1L DTX3L DUX1 DUX4 DVL1 DVL2 DVL3 DYRK1A DYRK1B E2F1 E2F2 E2F3
E2F4 E2F7 E2F8 E4F1 EAF2 EBF3 EBF4 ECD EDF1 EDN1 EDRF1 EEF1D EFCAB7 EGF EGFR EGR1 EGR2 EGR4 EHF EIF2AK3 EIF4A1 EIF5A ELF1 ELF2 ELF3
ELF4 ELK1 ELK3 ELK4 ELL ELL3 EN2 ENG ENY2 EOMES EP300 EP400 EPAS1 EPC1 EPC2 EPCAM EPO ERBB2 ERBB4 ERCC6 ERG ESR1 ESR2 ESRRA ESRRB
ESRRG ETS1 ETS2 ETV1 ETV4 ETV5 F2R F2RL1 FADD FAM170A FANK1 FBXW11 FGF1 FGF2 FGFR2 FHL5 FHOD1 FIZ1 FLI1 FOS FOSL1 FOSL2 FOXA1 FOXA2 FOXA3
FOXC1 FOXC2 FOXD2 FOXD3 FOXE1 FOXF1 FOXF2 FOXH1 FOXI1 FOXJ1 FOXJ2 FOXJ3 FOXK1 FOXK2 FOXL2 FOXM1 FOXN4 FOXO1 FOXO3 FOXO4 FOXP3 FOXR1 FSHB FSTL3 FUBP3
FZD1 FZD2 FZD4 FZD5 FZD7 GABPA GABPB1 GABPB2 GAL GALR1 GALR2 GALR3 GATA1 GATA2 GATA3 GATA4 GATA5 GATA6 GATAD2A GATAD2B GCM1 GDF2 GDF6 GDF7 GDNF
GLI1 GLI2 GLI3 GLIS1 GLIS2 GLIS3 GLMP GMEB1 GMEB2 GNL3 GPATCH3 GPER1 GPS2 GREM1 GRHL1 GRHL2 GRHL3 GRIN1 GSX1 GTF2A1 GTF2A2 GTF2F1 GTF2F2 GTF2H1 GTF2I
H2AZ1 HAND1 HAND2 HAS3 HAX1 HCFC1 HCLS1 HDAC1 HDAC2 HDAC3 HDAC4 HDAC5 HEATR1 HELZ2 HES1 HES5 HES6 HEY1 HEY2 HEYL HGF HHEX HIF1A HINFP HIPK2
HIVEP1 HIVEP3 HJV HLF HMGA1 HMGA2 HMGB1 HMGB2 HMGN1 HMGN5 HNF1A HNF1B HNF4A HNF4G HNRNPAB HNRNPD HNRNPU HOXA1 HOXA10 HOXA11 HOXA4 HOXA5 HOXA7 HOXB1 HOXB2
HOXB3 HOXB4 HOXB7 HOXC10 HOXC11 HOXC13 HOXC4 HOXD13 HOXD3 HOXD4 HOXD8 HRAS HSF1 HSF2 HSPA5 HTATIP2 HYAL2 ICE1 ICE2 ID2 IER2 IER5 IFI16 IFNB1 IFNG
IFNL1 IGF1 IHH IKBKB IKBKG IL10 IL11 IL13 IL17A IL18 IL1B IL26 IL31RA IL33 IL4 IL4I1 IL6 ILF2 ILF3 ILK ING1 ING2 ING3 INHBA INO80
INO80B INO80C INO80D INO80E INPP5K IRF1 IRF2 IRF2BPL IRF3 IRF4 IRF5 IRF6 IRF7 IRF8 IRF9 IRX3 ISL1 ISL2 ITGA6 ITGB1BP1 JAG1 JAK2 JMJD6 JUN JUNB
JUND JUP KANSL1 KANSL2 KANSL3 KARS1 KAT2A KAT2B KAT5 KAT6A KAT6B KAT7 KAT8 KCNH2 KDM1A KDM3A KDM4C KDM5A KDM6B KDM8 KLF1 KLF10 KLF14 KLF15 KLF2
KLF4 KLF5 KLF6 KLF7 KMT2A KMT2B KMT2C KMT2D KMT2E LBH LBHD1 LDB1 LDB2 LEF1 LEO1 LHX1 LHX2 LHX3 LHX4 LIF LILRB1 LIN37 LIN52 LIN54 LIN9
LITAF LMO1 LMO2 LMO3 LMO4 LMO7 LMX1A LMX1B LPIN1 LPIN2 LPIN3 LRP5 LRP6 LYAR LYL1 MACC1 MAD2L2 MAFA MAFB MAFF MAML1 MAML2 MAML3 MAP2K1 MAP2K2
MAP2K3 MAP2K5 MAP2K7 MAP3K12 MAP3K5 MAPK15 MAPK3 MAPK7 MAPKAPK5 MAPRE3 MAVS MAX MAZ MBD2 MBD3 MBTD1 MBTPS2 MC1R MCIDAS MCM3AP MCRS1 MDFIC MEAF6 MECOM MED1
MED12 MED12L MED13 MED13L MED14 MED16 MED17 MED19 MED21 MED24 MED25 MED30 MED4 MED6 MEF2A MEF2B MEF2C MEF2D MEIS1 MEIS2 MEIS3 MEN1 MEOX2 MESP1 MET
METTL23 MICAL2 MITF MIXL1 MKRN2 MLIP MLLT1 MLLT10 MLLT11 MLLT3 MLX MLXIP MLXIPL MMP12 MORF4L1 MORF4L2 MOSPD1 MRGBP MRPL12 MRTFA MRTFB MSANTD1 MSL1 MSL3 MSTN
MT3 MTA1 MTA2 MTA3 MTF1 MTOR MUC1 MYB MYBBP1A MYBL1 MYBL2 MYC MYCN MYDGF MYF6 MYO1C MYOCD MYOD1 MYOG MYRF MYRFL MYSM1 MZF1 NAA15 NAA16
NACA NAMPT NANOG NAT14 NCK1 NCK2 NCOA1 NCOA2 NCOA3 NCOA6 NCOA7 NDP NEK4 NEUROD1 NEUROD2 NEUROD4 NEUROD6 NEUROG1 NEUROG2 NEUROG3 NFAT5 NFATC1 NFATC2 NFATC2IP NFATC3
NFATC4 NFE2 NFE2L1 NFE2L2 NFIA NFIB NFIC NFIL3 NFIX NFKB1 NFKB2 NFKBIA NFRKB NFYA NFYB NFYC NGFR NHLH1 NHLH2 NIBAN2 NIF3L1 NKRF NKX2-1 NKX2-5 NKX2-6
NKX2-8 NKX3-1 NKX6-1 NKX6-3 NLRC5 NLRP3 NME2 NOD2 NODAL NOS1 NOTCH1 NOTCH2 NOTCH3 NOTCH4 NPAS2 NPAS3 NPAS4 NPAT NPM1 NR0B2 NR1D1 NR1D2 NR1H2 NR1H3 NR1H4
NR1I2 NR1I3 NR2C2 NR2E3 NR2F2 NR3C1 NR4A1 NR4A2 NR4A3 NR5A1 NR5A2 NRF1 NRIP1 NRL NSD1 NSD3 NUCKS1 NUFIP1 NUP62 NUP85 OGG1 OGT OLIG1 OLIG2 OLIG3
ONECUT1 ONECUT2 OSM OSR1 OSR2 OTX1 OTX2 PAF1 PAGR1 PARK7 PARP1 PARP9 PAX2 PAX3 PAX6 PAX8 PAXBP1 PBX1 PBX2 PBX3 PBX4 PCBD2 PCBP1 PCBP2 PCGF3
PCGF5 PCID2 PDGFB PDX1 PEG3 PELP1 PER1 PF4 PFKM PGR PHB1 PHF20 PHF5A PHF8 PHIP PHOX2A PHOX2B PIAS1 PICALM PID1 PIK3R1 PIK3R2 PIM2 PIN1 PITHD1
PITX2 PITX3 PKD1 PKD2 PKM PKNOX1 PKNOX2 PKP1 PLA2G1B PLAC8 PLAG1 PLAGL1 PLCB1 PLPP3 PLSCR1 POMC POU1F1 POU2AF1 POU2F1 POU2F2 POU2F3 POU3F1 POU3F2 POU3F3 POU4F1
POU4F2 POU4F3 POU5F1 PPARA PPARD PPARG PPARGC1A PPARGC1B PPM1A PPP1R12A PPP3CA PPP3CB PPP3R1 PPRC1 PRDM10 PRDM11 PRDM15 PRDM16 PRDM2 PRDM4 PRDM5 PRKAA1 PRKD1 PRKD2 PRKDC
PRKN PRL PRMT2 PROX1 PRPF6 PRRX1 PSEN1 PSIP1 PSMC3 PSMC5 PSMD9 PSRC1 PTEN PTH PTMA PTMS PTOV1 PTPRN PURB PYHIN1 QRICH1 RAI1 RARA RARB RARG
RASL11A RAX RAX2 RBBP4 RBBP7 RBM14 RBM23 RBMX RBPJ REL RELA RELB REST RET RFX3 RFX4 RFX5 RFX6 RFX7 RFXANK RFXAP RGCC RGMA RGMB RHOG
RHOQ RIGI RING1 RIPK1 RIPK2 RLF RNASEL RNF10 RNF14 RNF187 RNF2 RNF20 RNF220 RNF4 RNF40 RNF6 RORA RORB RORC RPRD1B RPS3 RPS6KA1 RPS6KA3 RPS6KA4 RPS6KA5
RPTOR RREB1 RRP1B RSF1 RTRAF RUNX1 RUNX2 RUNX3 RUVBL1 RUVBL2 RXRA RXRB RXRG RYBP SALL1 SALL2 SATB2 SBNO2 SCAF8 SCX SEC14L2 SEM1 SENP1 SERPINF2 SERTAD3
SETD3 SETD4 SETD7 SETSIP SETX SF3B1 SF3B3 SF3B5 SFPQ SFR1 SFRP1 SFRP2 SGF29 SHC1 SHH SHOX SIRT1 SIRT2 SIRT7 SIX1 SIX4 SKAP1 SKI SLC11A1 SLC9A1
SMAD1 SMAD2 SMAD3 SMAD4 SMAD5 SMAD9 SMARCA1 SMARCA2 SMARCA4 SMARCA5 SMARCAD1 SMARCB1 SMARCC1 SMARCC2 SMARCD3 SMO SNAI1 SNW1 SNX5 SOST SOX1 SOX10 SOX11 SOX12 SOX14
SOX15 SOX17 SOX18 SOX2 SOX21 SOX3 SOX30 SOX4 SOX7 SOX8 SOX9 SP1 SP100 SP3 SP7 SPAG8 SPI1 SPIB SPIN1 SPP1 SPX SQSTM1 SRCAP SREBF1 SREBF2
SRF SRY SS18 SS18L1 SSBP2 SSBP3 SSBP4 ST18 STAT1 STAT2 STAT3 STAT4 STAT5A STAT5B STAT6 STING1 STRN3 SUPT16H SUPT20H SUPT3H SUPT4H1 SUPT5H SUPT7L TADA1 TADA2B
TADA3 TAF1 TAF10 TAF12 TAF15 TAF1L TAF2 TAF3 TAF4 TAF5 TAF5L TAF6 TAF6L TAF7 TAF9 TAL1 TASP1 TBK1 TBL1X TBL1XR1 TBP TBX1 TBX21 TBX3 TBX5
TBXT TCERG1 TCF12 TCF15 TCF20 TCF21 TCF3 TCF4 TCF7L2 TEAD1 TEAD2 TEF TEFM TERT TESC TET1 TET2 TET3 TFAP2A TFAP2B TFAP2C TFAP2D TFAP2E TFAP4 TFCP2
TFDP1 TFDP2 TFE3 TFEB TFEC TFPT TFR2 TGFB1 TGFB1I1 TGFB2 TGFB3 TGFBR1 THAP3 THRA THRAP3 THRB TLR2 TLR3 TLR4 TLX2 TMF1 TMPRSS6 TNF TNFRSF1A TNFSF11
TNIP1 TNIP2 TNKS TNNI2 TOX TOX2 TOX3 TP53 TP53BP1 TP53INP1 TP53INP2 TP63 TP73 TRAF6 TRERF1 TRIAP1 TRIM16 TRIM28 TRIM44 TRIP4 TRRAP TWIST1 TXK UBE2E1 UBE2V1
UBP1 UBTF UBTFL1 UCHL5 UHRF1 USF1 USF2 USF3 USP16 USP22 UTF1 UTP15 VDR VEGFA VENTX VEZF1 VHL VPS72 WAC WAS WASL WBP2 WBP2NL WDR43 WDR5
WDR75 WNT1 WNT11 WNT2 WNT3A WNT4 WNT5A WNT7A WNT8A WT1 WWOX WWTR1 XBP1 XCL1 XPC XRCC6 YAF2 YAP1 YBX1 YEATS4 YWHAB YWHAH YY1 YY2 ZBED1
ZBED3 ZBED4 ZBTB16 ZBTB17 ZBTB18 ZBTB38 ZBTB48 ZBTB49 ZC3H12A ZC3H8 ZC4H2 ZEB2 ZFHX3 ZFP90 ZFP91 ZFPM1 ZFPM2 ZFX ZFY ZGLP1 ZIC1 ZIC2 ZIC3 ZKSCAN3 ZMIZ1
ZMIZ2 ZNF143 ZNF175 ZNF212 ZNF24 ZNF263 ZNF268 ZNF281 ZNF300 ZNF304 ZNF318 ZNF395 ZNF398 ZNF410 ZNF423 ZNF496 ZNF516 ZNF541 ZNF593 ZNF609 ZNF639 ZNF711 ZNF746 ZNF750 ZNF76
ZP3 ZSCAN21 ZXDA ZXDC
